# nocardiosis

Organism: Homo sapiens
Source: Harmonizome dataset DISEASES Text-mining Gene-Disease Association Evidence Scores
Set type: disease
Association: gene-disease associations from automated text-mining of biomedical literature
Measurement: association by text-mining

An opportunistic bacterial infectious disease that results_in disseminated infection in immunocompromised hosts, has_material_basis_in Nocardia asteroides. The infection has_symptom pneumonia, has_symptom cellulitis, has_symptom lesions in the brain or meninges, and has_symptom ascending regional lymphadenopathy. (Human Disease Ontology, DOID_2312)

Genes (30):
FBF1, HSPD1, CD4, INTS11, IL12RB1, LYZ, NOCT, DAND5, NAT1, ADSL, DUOX1, DUOX2, CCNE1, TNFRSF1B, GPANK1, CAT, POMC, SH2D1A, AVP, CSN1S1, ST8SIA2, CTSC, CXCR2, CCL13, CAMP,
IFNG, PRRC2A, CABIN1, TOB1, ASPN
